Organism: Homo sapiens
Source: Harmonizome dataset GeneRIF Biological Term Annotations
Set type: biological term
Association: gene-biological term associations from literature-supported statements describing functions of genes
Measurement: association by literature curation

Genes (2):
CDK19, CDK8

Gene list: wdr77
WD repeat domain 77. WDR77 is a component of the 20S PRMT5 (MIM 604045)-containing methyltransferase complex, which modifies specific arginines to dimethylarginines in several spliceosomal Sm proteins (see MIM 601061). This modification targets Sm proteins to the survival of motor neurons (SMN) complex (see MIM 600354) for assembly into small nuclear ribonucleoprotein core particles (Friesen et al., 2002 [PubMed 11756452]).[supplied by OMIM, Mar 2008] (NCBI Entrez Gene Database, 79084)
